Organism: Homo sapiens
Source: Probes & Drugs

Targets (14):
- ALDH1A1 (aldehyde dehydrogenase 1 family member A1): biochemical pActivity 4.5
- HPGD (15-hydroxyprostaglandin dehydrogenase): biochemical pActivity 5.1
- KMT2A (lysine methyltransferase 2A): biochemical pActivity 4.65
- LMNA (lamin A/C): biochemical pActivity 4.85
- MEN1 (menin 1): biochemical pActivity 4.65
- NFKB1 (nuclear factor kappa B subunit 1): biochemical pActivity 5.98
- NFKB2 (nuclear factor kappa B subunit 2): biochemical pActivity 5.98
- NPC1 (NPC intracellular cholesterol transporter 1): biochemical pActivity 6.2
- PHKA2 (phosphorylase kinase regulatory subunit alpha 2): biochemical pActivity 4.6
- RAB9A (RAB9A, member RAS oncogene family): biochemical pActivity 6.35
- RELA (RELA proto-oncogene, NF-kB subunit): biochemical pActivity 5.98
- RORC (RAR related orphan receptor C): biochemical pActivity 5.38
- SMN1 (survival of motor neuron 1, telomeric): biochemical pActivity 6.1
- TP53 (tumor protein p53): biochemical pActivity 5.4

Compound: WAY-604556
